# ZNF324 (zinc finger protein 324)

Organism: Homo sapiens
Source: ChEA3 tissue library, brain
Content: genes co-expressed with the factor in samples of this tissue

Co-expressed genes (300):
CYP2C58P, LIME1, RP11-9L18.2, FXR1, RP11-266L9.1, NPM1P41, GRIK5, MAPT, NUDT21, SMU1, ARHGAP35, NCAM1, RAB40C, NACAD, AC013470.8, MEGF8, TUBBP5, ABCA3, TTBK1, APBB3, SGSM2, ADGRL1, WNK2, USP5, KIF1A,
RAB26, PTDSS2, PARM1, RNF157, GRK2, VAMP1, SEPTIN3, VCY, VCY1B, IP6K1, SPTAN1, RAB6B, CTIF, ADCY5, HDAC5, DUSP3, TMIE, DNAJC5, ATCAY, RAB15, VCX, CACNB1, TMEM63B, KLC1, MIB2,
ADGRB2, DYNC1H1, ATP6V0A1, RAB11FIP5, C14orf132, LHFPL4, SV2A, CLIP2, RUSF1, TUBB2A, SBF1, CEP170B, GIT1, PCDH1, NCOR2, HECTD4, ATRN, PIP4K2B, ATP13A2, FAM197Y7, KCNQ2, CLSTN1, ARHGEF2, PNPLA6, LMTK3,
ACAP3, RIMS3, RNF112, SHANK2, GNB1, SPTBN2, PEX5, UCHL1, MAST1, SMIM10L2A, KIF3C, MMP17, KIF5C, MARK3P1, GDI1, PPFIA3, ELFN2, ATP2A2, NSG2, PIP5K1C, DLX3, TAOK2, SHC2, GNAO1, TMEM179,
IRF2BP1, UNC13A, RUSC2, DCTN1, TMEM132A, FAM168A, TRAPPC9, MAPK8IP3, CARMIL3, RAB5B, PTPRS, BSN, HK1, CTRB1, EVL, BRSK1, MAST2, SYT7, GPER1, NISCH, NMNAT2, LRRTM1, TRIO, NRXN2, SNPH,
TBC1D9B, SEPTIN5, SYT13, L1CAM, MGAT5, PDZD4, PODXL2, PELI3, SCN3B, BASP1, SYT11, ATXN7L3, PLD3, PTPRN, SAMD14, PITPNM2, ZGPAT, MPRIP, CMIP, FAM219A, SCAF1, MGAT5B, MADD, CALM3, SEZ6L2,
ATP9A, APLP1, DCLK1, JPH4, RP11-329N22.2, FOXD4L1, TMEM130, EPB41L1, RP11-215G15.4, GPRIN1, RAB11FIP4, GPRASP2, SARAF, SHISA7, KIF21B, DUX4L37, GAK, BRINP1, HCN4, PSAP, DLGAP3, TERF2IP, RTN4RL1, FAM131B, CDK5R1,
RIMS4, CACNA1I, MAPK8IP1, EVI5L, DIRAS1, PTPN5, NGRN, KCNIP3, APBA1, GBF1, PCSK1N, ANXA6, CELF5, FBXO41, NSG1, VSTM2L, TMEM59L, CELSR3, TP53TG5, RTN4, ABR, TNPO2, BEX2, PNMA8B, GRINA,
CMTM4, HIP1R, NCS1, TESK1, SHISAL1, RTN1, MGAT3, SCRN1, SYT4, RAB3A, KLC2, MAP1A, MBOAT7, DAGLA, STMN4, GABRB3, RSF1, TECPR1, CALY, SCAMP5, PALM, ATP1A3, SRCIN1, DEAF1, LRRC4B,
RAPGEF1, APBB1, NDFIP1, PI4KA, PDPK1, CLPTM1, NCKIPSD, MTCH1, RP11-49P4.7, JPH3, SLC4A3, P4HTM, ENTPD6, NUMA1, STX1A, CARMIL2, CAPN1, CELSR2, CHMP7, SNX32, BIN1, IGSF8, DGKQ, TSPYL4, PRRC2A,
PDE2A, APBA2, PITPNM3, SEC16A, NSMF, FBXL19, OGDH, KCNF1, MCF2L, MYO18A, MAPRE3, CLSTN3, BAIAP2, HSPA12A, RALGDS, ABHD2, STMN3, WDTC1, MFSD6, SLC23A2, USP20, GOLGA7B, SLC22A17, SREBF2, CNTFR,
GAP43, THY1, CHRNB2, TMEM132D, THRA, ADD1, GSK3A, PABPC1L2B, TOM1L2, KIF1B, VPS18, ASIC1, LRFN5, SMIM45, PRKACA, DNAJB2, NDST1, PCDHA6, ATP2B3, RP11-958N24.1, TBC1D9, BRINP2, AP2M1, SH3PXD2A, ABHD8
